ORANTINIB
Homo sapiens, Probes & Drugs

Targets (38):
- MAP2K5 (mitogen-activated protein kinase kinase 5): biochemical pActivity 5.31
- TBK1 (TANK binding kinase 1): biochemical pActivity 5.7
- AAK1 (AP2 associated kinase 1): biochemical pActivity 5.93
- BMP2K (BMP2 inducible kinase): biochemical pActivity 6.52
- FGFR3 (fibroblast growth factor receptor 3): inhibitor; drug target
- NAT10 (N-acetyltransferase 10): biochemical pActivity 5.91
- TNIK (TRAF2 and NCK interacting kinase): biochemical pActivity 7.92
- PDGFRA (platelet derived growth factor receptor alpha): cellular pActivity 4.91
- MAP2K2 (mitogen-activated protein kinase kinase 2): biochemical pActivity 5.49
- MAP3K11 (mitogen-activated protein kinase kinase kinase 11): biochemical pActivity 5.58
- FGFR4 (fibroblast growth factor receptor 4): inhibitor; drug target
- RET (ret proto-oncogene): biochemical pActivity 6.5
- MAP4K1 (mitogen-activated protein kinase kinase kinase kinase 1): biochemical pActivity 5.7
- MAP2K1 (mitogen-activated protein kinase kinase 1): biochemical pActivity 5.46
- EGFR (epidermal growth factor receptor): inhibitor; biochemical pActivity 4.0
- GAK (cyclin G associated kinase): biochemical pActivity 5.68
- KDR (kinase insert domain receptor): inhibitor; biochemical pActivity 6.17; cellular pActivity 5.41
- RPS6KA5 (ribosomal protein S6 kinase A5): biochemical pActivity 5.51
- IKBKE (inhibitor of nuclear factor kappa B kinase subunit epsilon): biochemical pActivity 5.84
- LATS1 (large tumor suppressor kinase 1): biochemical pActivity 5.52
- RPS6KA1 (ribosomal protein S6 kinase A1): biochemical pActivity 5.58
- PPARG (peroxisome proliferator activated receptor gamma): agonist
- PDGFRB (platelet derived growth factor receptor beta): inhibitor; biochemical pActivity 7.3; cellular pActivity 7.0
- FGFR2 (fibroblast growth factor receptor 2): inhibitor; drug target
- STK3 (serine/threonine kinase 3): biochemical pActivity 5.74
- FGFR1 (fibroblast growth factor receptor 1): inhibitor; biochemical pActivity 5.74; cellular pActivity 5.74
- MAP4K2 (mitogen-activated protein kinase kinase kinase kinase 2): biochemical pActivity 5.64
- FLT1 (fms related receptor tyrosine kinase 1): biochemical pActivity 7.55
- AURKA (aurora kinase A): inhibitor; biochemical pActivity 5.49
- FLT3 (fms related receptor tyrosine kinase 3): biochemical pActivity 9.1
- ULK3 (unc-51 like kinase 3): biochemical pActivity 5.84
- AURKB (aurora kinase B): inhibitor; biochemical pActivity 7.33
- RPS6KA4 (ribosomal protein S6 kinase A4): biochemical pActivity 5.86
- AURKC (aurora kinase C): biochemical pActivity 6.68
- STK4 (serine/threonine kinase 4): biochemical pActivity 5.8
- BMPR2 (bone morphogenetic protein receptor type 2): biochemical pActivity 7.72
- ZAP70 (zeta chain of T cell receptor associated protein kinase 70): cellular pActivity 4.55
- CSNK2A2 (casein kinase 2 alpha 2): biochemical pActivity 5.68
